Organism: Homo sapiens
Source: Orphanet rare diseases and associated genes

Associated genes (1):
- UGT1A1 (UDP glucuronosyltransferase family 1 member A1): candidate gene tested, (not yet assessed) PMID:23014115

Disease: Transient familial neonatal hyperbilirubinemia
A rare genetic hepatic disease characterized by very high serum bilirubin levels in a newborn, clinically presenting as jaundice during the first few days of life. The condition is usually self-resolving, although in some cases it can lead to kernicterus with corresponding symptoms (including lethargy, high-pitched crying, hypotonia, missing reflexes, vomiting, or seizures, among others), which may result in chronic disability and even death.
Identifier: ORPHA:2312
Parent terms: is a Rare genetic hepatic disease; is a Rare hepatic disease
